Organism: Homo sapiens
Source: miEAA, GO Annotations indirect mature

microRNAs (40):
hsa-miR-106b-5p, hsa-miR-125b-5p, hsa-miR-128-3p, hsa-miR-1297, hsa-miR-1298-5p, hsa-miR-1306-5p, hsa-miR-17-5p, hsa-miR-1910-3p, hsa-miR-204-5p, hsa-miR-205-5p, hsa-miR-20a-5p, hsa-miR-20b-5p, hsa-miR-211-5p, hsa-miR-2682-5p, hsa-miR-26a-5p, hsa-miR-26b-5p, hsa-miR-302c-5p, hsa-miR-3159, hsa-miR-34b-5p, hsa-miR-3686, hsa-miR-423-3p, hsa-miR-4287, hsa-miR-4465, hsa-miR-449c-5p, hsa-miR-4685-3p,
hsa-miR-4736, hsa-miR-494-3p, hsa-miR-5088-3p, hsa-miR-519d-3p, hsa-miR-552-5p, hsa-miR-6511a-5p, hsa-miR-6513-3p, hsa-miR-653-5p, hsa-miR-6753-3p, hsa-miR-6808-5p, hsa-miR-6832-3p, hsa-miR-6893-5p, hsa-miR-7107-3p, hsa-miR-93-5p, hsa-miR-940

microRNA set: translation termination factor activity (GO:0008079)
